# GGCUCGG

Organism: Gallus gallus
Source: miEAA, miRBase Seed family mature

microRNAs (1):
gga-miR-1648-5p
